PMC5403767-mmc2.xlsx-Table S7-A-Table S7 A Top 50 Up-Regulated Genes In Leukoplakia And OSCC Ordered By Their Log 2 Fold Change LFC
Homo sapiens, Enrichr library Rummagene signatures

Study: PMC5403767
Set type: gene sets mined from supplementary tables of open-access papers
Resource: https://rummagene.com/

Labelled up (40):
- ADAMTS5 (ADAM metallopeptidase with thrombospondin type 1 motif 5)
- ARSJ (arylsulfatase family member J)
- CA2 (carbonic anhydrase 2)
- CAMK2N2 (calcium/calmodulin dependent protein kinase II inhibitor 2)
- CAND1 (cullin associated and neddylation dissociated 1)
- CCL27 (C-C motif chemokine ligand 27)
- CDH16 (cadherin 16)
- CFAP251 (cilia and flagella associated protein 251)
- CRLF1 (cytokine receptor like factor 1)
- CSTA (cystatin A)
- CTSC (cathepsin C)
- DOCK11 (dedicator of cytokinesis 11)
- EGR2 (early growth response 2)
- EREG (epiregulin)
- FLRT3 (fibronectin leucine rich transmembrane protein 3)
- IGFL2 (IGF like family member 2)
- IGFL3 (IGF like family member 3)
- IGFL4 (IGF like family member 4)
- IL27 (interleukin 27)
- IRX2 (iroquois homeobox 2)
- KRT9 (keratin 9)
- LGR4 (leucine rich repeat containing G protein-coupled receptor 4)
- LRP12 (LDL receptor related protein 12)
- NEXN (nexilin F-actin binding protein)
- PCLAF (PCNA clamp associated factor)
- PDK4 (pyruvate dehydrogenase kinase 4)
- PDLIM3 (PDZ and LIM domain 3)
- PRSS36 (serine protease 36)
- PTPRZ1 (protein tyrosine phosphatase receptor type Z1)
- RSRC2 (arginine and serine rich coiled-coil 2)
- SERPINB7 (serpin family B member 7)
- SPIN4 (spindlin family member 4)
- SPTLC3 (serine palmitoyltransferase long chain base subunit 3)
- STAR (steroidogenic acute regulatory protein)
- SYNM (synemin)
- TBX15 (T-box transcription factor 15)
- TMTC1 (transmembrane O-mannosyltransferase targeting cadherins 1)
- TNNT1 (troponin T1, slow skeletal type)
- WNT3 (Wnt family member 3)
- ZC3H7B (zinc finger CCCH-type containing 7B)
